regulation of neurotransmitter uptake
Gallus gallus, Gene Ontology annotations

Any process that modulates the frequency, rate or extent of the directed movement of a neurotransmitter into a neuron or glial cell.

Identifier: GO:0051580
Synonyms: regulation of neurotransmitter import; regulation of neurotransmitter reuptake
Parent terms: is a regulation of neurotransmitter transport
Regulates: regulates neurotransmitter uptake
Child terms with annotated genes: negative regulation of neurotransmitter uptake (1); positive regulation of neurotransmitter uptake (2); regulation of dopamine uptake involved in synaptic transmission (2); regulation of serotonin uptake (2); regulation of glutamate uptake involved in transmission of nerve impulse (1)
Aspect: biological process
Evidence codes: IEA electronic annotation

Genes annotated directly (1):
- DRD2 (dopamine receptor D2): involved in, IEA

Further genes annotated to more specific terms (6):
- ITGB3 (integrin subunit beta 3)
- SLC17A8 (solute carrier family 17 member 8)
- NOS1 (nitric oxide synthase 1)
- GDNF (glial cell derived neurotrophic factor)
- PARK2 (parkin RBR E3 ubiquitin protein ligase)
- TOR1A (torsin family 1 member A)
